negative regulation of microglial cell activation
Rattus norvegicus, Gene Ontology annotations

Any process that stops, prevents or reduces the frequency, rate or extent of microglial cell activation.

Identifier: GO:1903979
Synonyms: down regulation of microglial cell activation; down-regulation of microglial cell activation; downregulation of microglial cell activation
Parent terms: is a negative regulation of macrophage activation; is a negative regulation of neuroinflammatory response; is a regulation of microglial cell activation
Regulates: negatively regulates microglial cell activation
Aspect: biological process
Evidence codes: IBA biological aspect of ancestor; IDA direct assay; ISO sequence orthology; ISS sequence or structural similarity

Genes annotated directly (7):
- Cst7 (cystatin F): acts upstream of or within, ISO | involved in, IBA
- Cx3cl1 (C-X3-C motif chemokine ligand 1): involved in, IDA (occurs in neuron) PMID:19627440
- Grn (granulin precursor): involved in, ISS; ISO
- Ldlr (low density lipoprotein receptor): involved in, ISO
- Nr1d1 (nuclear receptor subfamily 1, group D, member 1): involved in, ISS; ISO
- Syt11 (synaptotagmin 11): involved in, ISS; ISO
- Tafa3 (TAFA chemokine like family member 3): acts upstream of or within, ISO | involved in, IBA
